Organism: Homo sapiens
Source: Harmonizome dataset HuGE Navigator Gene-Phenotype Associations
Set type: phenotype
Association: gene-phenotype associations by automated GWAS curation
Measurement: genetic association by text-mining

Genes (9):
NOS3, TNFRSF11B, CD14, ACE, MTHFR, F2, CRP, F5, IL10

Gene set: Escherichia coli Infections
